# positive regulation of DNA biosynthetic process

Organism: Homo sapiens
Source: Harmonizome dataset GO Biological Process Annotations 2023
Set type: biological process
Association: gene-biological process associations from curated gene annotations
Measurement: association by literature curation

Any process that activates or increases the frequency, rate or extent of DNA biosynthetic process. (Gene Ontology, GO_2000573)

Genes (66):
- ACD (ACD shelterin complex subunit and telomerase recruitment factor)
- ATM (ATM serine/threonine kinase)
- ATR (ATR checkpoint kinase)
- AURKB (aurora kinase B)
- CCT2 (chaperonin containing TCP1 subunit 2)
- CCT3 (chaperonin containing TCP1 subunit 3)
- CCT4 (chaperonin containing TCP1 subunit 4)
- CCT5 (chaperonin containing TCP1 subunit 5)
- CCT6A (chaperonin containing TCP1 subunit 6A)
- CCT7 (chaperonin containing TCP1 subunit 7)
- CCT8 (chaperonin containing TCP1 subunit 8)
- CHTF18 (chromosome transmission fidelity factor 18)
- CHTF8 (chromosome transmission fidelity factor 8)
- CTNNB1 (catenin beta 1)
- DKC1 (dyskerin pseudouridine synthase 1)
- DSCC1 (DNA replication and sister chromatid cohesion 1)
- FBXO4 (F-box protein 4)
- FGF2 (fibroblast growth factor 2)
- FGFR4 (fibroblast growth factor receptor 4)
- GINS1 (GINS complex subunit 1)
- GINS2 (GINS complex subunit 2)
- GINS3 (GINS complex subunit 3)
- GINS4 (GINS complex subunit 4)
- GREM1 (gremlin 1, DAN family BMP antagonist)
- GRHL2 (grainyhead like transcription factor 2)
- HGF (hepatocyte growth factor)
- HMBOX1 (homeobox containing 1)
- HNRNPA1 (heterogeneous nuclear ribonucleoprotein A1)
- HSP90AA1 (heat shock protein 90 alpha family class A member 1)
- HSP90AB1 (heat shock protein 90 alpha family class B member 1)
- KLF4 (KLF transcription factor 4)
- MAP2K7 (mitogen-activated protein kinase kinase 7)
- MAP3K4 (mitogen-activated protein kinase kinase kinase 4)
- MAPK1 (mitogen-activated protein kinase 1)
- MAPK15 (mitogen-activated protein kinase 15)
- MAPK3 (mitogen-activated protein kinase 3)
- MAPKAPK5 (MAPK activated protein kinase 5)
- MYC (MYC proto-oncogene, bHLH transcription factor)
- NEK2 (NIMA related kinase 2)
- NEK7 (NIMA related kinase 7)
- NVL (nuclear VCP like)
- PARM1 (prostate androgen-regulated mucin-like protein 1)
- PARN (poly(A)-specific ribonuclease)
- PCNA (proliferating cell nuclear antigen)
- PDGFB (platelet derived growth factor subunit B)
- PDGFRB (platelet derived growth factor receptor beta)
- PKIB (cAMP-dependent protein kinase inhibitor beta)
- PNKP (polynucleotide kinase 3'-phosphatase)
- POLG2 (DNA polymerase gamma 2, accessory subunit)
- POT1 (protection of telomeres 1)
- PRKCQ (protein kinase C theta)
- PRKD2 (protein kinase D2)
- PTGES3 (prostaglandin E synthase 3)
- RFC2 (replication factor C subunit 2)
- RFC3 (replication factor C subunit 3)
- RFC4 (replication factor C subunit 4)
- RFC5 (replication factor C subunit 5)
- RGCC (regulator of cell cycle)
- SMOC2 (SPARC related modular calcium binding 2)
- TCP1 (t-complex 1)
- TNIP1 (TNFAIP3 interacting protein 1)
- TNKS (tankyrase)
- TNKS2 (tankyrase 2)
- USP1 (ubiquitin specific peptidase 1)
- WRAP53 (WD repeat containing antisense to TP53)
- XRCC5 (X-ray repair cross complementing 5)

Link: http://amigo.geneontology.org/amigo/term/GO_2000573
